Mouse 144 L3 IT ENTl
Mus musculus, Enrichr library Allen Brain Atlas 10x scRNA 2021

Set type: marker genes of a cell type
Resource: https://portal.brain-map.org/

Up-regulated or higher (34):
- Bmp3 (bone morphogenetic protein 3)
- Angpt1 (angiopoietin 1)
- Deptor (DEP domain containing MTOR-interacting protein)
- Prxl2b (peroxiredoxin like 2B)
- Trps1 (transcriptional repressor GATA binding 1)
- Rb1 (RB transcriptional corepressor 1)
- 2810459M11Rik (RIKEN cDNA 2810459M11 gene)
- Adgrl2 (adhesion G protein-coupled receptor L2)
- Nrep (neuronal regeneration related protein)
- Rerg (RAS-like, estrogen-regulated, growth-inhibitor)
- Gbe1 (1,4-alpha-glucan branching enzyme 1)
- Cemip (cell migration inducing protein, hyaluronan binding)
- Fgfr1 (fibroblast growth factor receptor 1)
- Cux1 (cut-like homeobox 1)
- Emb (embigin)
- Mat2b (methionine adenosyltransferase 2 non-catalytic beta subunit methionine)
- Cst6 (cystatin E/M)
- Grm2 (glutamate receptor, metabotropic 2)
- Pdss2 (prenyl (solanesyl) diphosphate synthase, subunit 2)
- Nuak1 (NUAK family, SNF1-like kinase, 1)
- Kat14 (lysine acetyltransferase 14)
- Gm30382 (predicted gene, 30382)
- Extl3 (exostosin-like glycosyltransferase 3)
- Fndc4 (fibronectin type III domain containing 4)
- Pgap1 (post-GPI attachment to proteins 1)
- Gm28905 (predicted gene 28905)
- Klf6 (Kruppel-like transcription factor 6)
- Slitrk4 (SLIT and NTRK-like family, member 4)
- Flrt3 (fibronectin leucine rich transmembrane protein 3)
- Brd9 (bromodomain containing 9)
- Ube2q2 (ubiquitin-conjugating enzyme E2Q family member 2)
- A330008L17Rik (RIKEN cDNA A330008L17 gene)
- Senp7 (SUMO1/sentrin specific peptidase 7)
- Map2k6 (mitogen-activated protein kinase kinase 6)

Down-regulated or lower (10):
- Arfgef3 (ARFGEF family member 3)
- Cacna1c (calcium channel, voltage-dependent, L type, alpha 1C subunit)
- Cplx2 (complexin 2)
- Gria1 (glutamate receptor, ionotropic, AMPA1 (alpha 1))
- Grid1 (glutamate receptor, ionotropic, delta 1)
- Grid2 (glutamate receptor, ionotropic, delta 2)
- Kctd16 (potassium channel tetramerisation domain containing 16)
- Nfib (nuclear factor I/B)
- Pcdh7 (protocadherin 7)
- Sorbs2 (sorbin and SH3 domain containing 2)
